negative regulation of cell death (GO:0060548)
Rattus norvegicus, miEAA, GO Annotations indirect mature

microRNAs (19):
- rno-miR-34a-3p
- rno-miR-450a-5p
- rno-miR-134-5p
- rno-miR-30a-5p
- rno-miR-133b-3p
- rno-miR-30b-5p
- rno-miR-29a-3p
- rno-miR-34a-5p
- rno-miR-146a-5p
- rno-miR-30e-5p
- rno-miR-26b-5p
- rno-miR-133a-3p
- rno-miR-206-3p
- rno-miR-30c-5p
- rno-miR-376b-5p
- rno-miR-145-5p
- rno-miR-10b-5p
- rno-let-7d-5p
- rno-miR-124-3p
